Organism: Arabidopsis thaliana
Source: Gene Ontology annotations
Aspect: cellular component
Evidence codes: IDA direct assay

Genes annotated directly (1):
- GRH1 (GRR1-like protein 1): part of, IDA PMID:15992545

GO term: nuclear SCF ubiquitin ligase complex
A ubiquitin ligase complex, located in the nucleus, in which a cullin from the Cul1 subfamily and a RING domain protein form the catalytic core; substrate specificity is conferred by a Skp1 adaptor and an F-box protein. SCF complexes are involved in targeting proteins for degradation by the proteasome. The best characterized complexes are those from yeast and mammals (with core subunits named Cdc53/Cul1, Rbx1/Hrt1/Roc1).
Identifier: GO:0043224
Synonyms: nuclear cullin complex; nuclear SCF complex; nuclear Skp1/Cul1/F-box protein complex
Parent terms: is a nuclear ubiquitin ligase complex; is a SCF ubiquitin ligase complex
